Organism: Gallus gallus
Source: Gene Ontology annotations
Aspect: biological process
Evidence codes: IEA electronic annotation

Genes annotated directly (1):
- ATPSCKMT (ATP synthase c subunit lysine N-methyltransferase): involved in, IEA

GO term: positive regulation of sensory perception of pain
Any process that activates or increases the frequency, rate or extent of sensory perception of pain.
Identifier: GO:1904058
Synonyms: positive regulation of nociception; up regulation of nociception; up regulation of sensory perception of pain; up-regulation of nociception; up-regulation of sensory perception of pain; upregulation of nociception
Parent terms: is a positive regulation of nervous system process; is a regulation of sensory perception of pain
Regulates: positively regulates sensory perception of pain
